lncRNA catabolic process
Gallus gallus, Gene Ontology annotations

The chemical reactions and pathways resulting in the breakdown of lncRNAs, non-coding RNAs over 200 nucleotides in length.

Identifier: GO:0110064
Synonyms: lncRNA breakdown; lncRNA catabolism; lncRNA degradation
Parent terms: is a RNA catabolic process
Aspect: biological process
Evidence codes: IEA electronic annotation; ISS sequence or structural similarity

Genes annotated directly (2):
- WDR82 (WD repeat domain 82): involved in, IEA; ISS
- ZC3H4 (zinc finger CCCH-type containing 4): involved in, IEA
